Organism: Canis lupus familiaris
Source: Gene Ontology annotations
Aspect: biological process
Evidence codes: IEA electronic annotation

Genes annotated directly (1):
- AMPD2 (adenosine monophosphate deaminase 2): involved in, IEA

Further genes annotated to more specific terms (10):
A0A8I3NBQ2, ADA, ADK, ADSL, ADSS1, AMPD1, AMPD3, APRT, HPRT1, PRTFDC1

GO term: purine ribonucleotide salvage
Any process which produces a purine ribonucleotide from derivatives of it, without de novo synthesis.
Identifier: GO:0106380
Parent terms: is a purine ribonucleotide biosynthetic process; is a purine nucleotide salvage
Child terms with annotated genes: GMP salvage (4); IMP salvage (7); AMP salvage (5)
